Set: cell differentiation
Species: Homo sapiens
Database: Harmonizome dataset GO Biological Process Annotations 2015
Description: The process in which relatively unspecialized cells, e.g. embryonic or regenerative cells, acquire specialized structural and/or functional features that characterize the cells, tissues, or organs of the mature organism or some other relatively stable phase of the organism's life history. Differentiation includes the processes involved in commitment of a cell to a specific fate and its subsequent development to the mature state. (Gene Ontology, GO_0030154)
Link: http://amigo.geneontology.org/amigo/term/GO:0030154
Set type: biological process

Genes (1657):
ACTL8, S100A7, JAG2, PTER, CYP11A1, MYOCD, TCF23, BHLHE41, DLX3, HAND2, SPIB, NAB1, SEMA4A, HES6, ZNF281, MYO1E, FZD10, TNF, SPATA31D1, PRLR, CCN1, ADIG, FGF22, GRXCR1, SFMBT1,
PPP3CB, GPM6A, GPSM2, NKD1, LMO4, FOXR2, ELF1, SIRT1, NPPC, MLPH, ODF1, ADRB1, LRMDA, CIMAP1A, NR4A2, ZNF335, PSD, IFNE, ZIC5, ACKR3, USH1G, TBX20, WNT8A, AKR1C1, HDAC7,
FOXO4, IRF8, POLM, FOXN1, MAML1, ONECUT1, CTSV, MAP3K4, NOTCH1, TYK2, EFNA4, SNRK, SUV39H1, VDAC1, UPK1A, FOXD2, ONECUT3, BATF, RNF114, EIF2AK3, NEUROG1, GIGYF2, KRT10, IGFBP3, UBD,
SHH, MTSS1, FRZB, FOXC1, KIF3A, BEX1, GFAP, HAP1, WNT6, TNK2, POU4F3, CENPF, SMARCA2, PLCB1, NPAP1, NHLH2, DNPH1, FOXR1, MSI1, PTGS2, FGF4, EPAS1, SPATA20, DHH, ITGA8,
ERF, ALPL, FABP7, NPM2, SLC8A3, ITGAV, TFAP2B, ALDH1A2, SUV39H2, STX2, SRF, AICDA, MADCAM1, SH3PXD2B, NKX2-2, RFNG, TULP3, DUSP6, CD34, SEMA4G, ELAVL3, TSHZ3, NKX2-5, ATOH8, VPS33A,
CAVIN4, CATSPER2, NEUROD1, ETS2, PRKCA, POU3F3, RAB10, BCL3, CEP131, DAZ2, LGR4, TPD52, DMBT1, MYEF2, CDH2, FGFR2, SIPA1L3, IL15, SHANK3, IRX5, AKT1, ITGB5, EXT2, LHX4, NANOG,
CNOT2, TMEM190, PITX3, NR5A1, LY6D, HSPE1, SMPD3, TGFB1I1, FOS, DUSP10, SPATA31E1, HOXB7, CBFA2T3, CALR3, EGR2, ERAP1, ZFP36L1, REST, VIPAS39, RAC1, KRT8, APC, SKI, S1PR1, CHD7,
F2RL1, GLI1, PPARD, SPATA31A3, POU4F1, KDR, PAX7, DMRTA2, RBM11, CDC42, CERS3, MYCBPAP, KMT2B, NFATC3, FASN, TMEM91, MECOM, NKX2-6, IFNA6, SSBP3, CXCL17, POU3F4, PER2, IL7R, RB1,
PHOX2B, DRC7, IHH, PTF1A, OCA2, HIRA, NIF3L1, RDH14, HPS6, UHRF2, ETV2, SQSTM1, TSC1, EPCAM, ZFPM1, CPT1A, MEOX1, ERG, CREB3L2, ACE, ADD1, TLX1, MED1, NOTCH2, PPDPFL,
FZD3, NCOA6, NKX2-1, CUL7, TENT2, ABHD5, FHL1, LAMA5, DEUP1, MTF2, KRT75, BOC, DTYMK, FOXP1, DDX21, DAB2, SIN3A, HDAC4, IKZF1, WWOX, KLF5, NR0B1, GSK3B, FOXK1, KNDC1,
IREB2, ZFP36L2, MMP14, PTPRO, ZFP41, SRPK3, ATRAID, PRKX, PTPN11, FZD1, INSC, CHD5, ERCC3, SKIL, BARX1, IL4, PLG, BLNK, TXNIP, NXN, CEBPE, TAF7L, BATF3, RACK1, SPP1,
MAK, MCOLN3, VSX2, NUS1, MYO6, MCIDAS, RPS11, CCN2, FOXN2, TNFRSF13B, NTRK3, ZNF703, NTF3, CALR, RASIP1, PTGER4, DHTKD1, ATOH7, FZD5, SPMAP2, BMP2, MAPK7, ZBTB24, RUNX1, LGALS3,
HPS4, TFAP2C, IFT88, GLI3, SNX19, RAP2A, CNOT3, OSBPL11, IFNG, SALL1, PPDPF, ETV1, ST14, SOX8, CATSPERB, CDK5R1, FUT7, COPS2, HEY2, FOXD3, BHLHE22, MEF2A, FZD9, RARA, IFNA21,
EVPL, SLC7A5, DMRT1, RMDN3, TSSK3, DRAXIN, SCEL, GDF2, MYB, HERC1, SH2B3, RRAS, COL4A1, PRRC2C, MATK, FLG, CSF1R, NAA15, TSPY4, RPS19, VAMP5, SOCS3, CPLX2, KIF2A, PMCH,
FOXB2, LRP6, SNPH, BLOC1S6, CNP, FAM120B, KAT6A, KDM1A, RAG2, PROP1, SAP30, PID1, LHX3, TWIST1, SMAD3, FOXF1, CAMK4, HRNR, ADRB3, KLF6, SIM1, EOMES, BZW2, INSM1, EPHB1,
HEY1, TSNAX, ACER1, TTLL7, TNFSF11, WNT2, DSG4, PLK4, TBX18, ADAR, METRN, CEND1, LEMD3, NEUROD4, PKNOX1, TBATA, KIFBP, RPL22, PRDM13, ESCO2, SERPINB12, TGFBI, KAZALD1, HHEX, TAGLN2,
RHCG, GATA1, HES5, FAIM2, SPRR2A, PTCH1, L3MBTL3, GATA2, SENP2, STAT1, ELK4, POU2F3, FGF5, HMX3, ARL6, HERC6, PLPP3, WNT3A, BCHE, GPSM1, PLD4, EFNA2, RAG1, CLCN2, INTU,
OSR2, SPATA31D4, MRTFB, USP42, CYLC2, PRMT7, FOXD4L6, COL24A1, SOX2, BOK, ASCL2, TDRD12, TCFL5, ABT1, EDA2R, TBX21, OSBPL8, RBM24, BLM, NHEJ1, UPK1B, IGFBP5, IRF6, KRTDAP, TACC2,
PRDM6, IVL, AKR1C3, PCSK9, TBX5, TMEM100, ARHGAP24, CAV1, ADIPOQ, CREB1, GAB3, ASB2, LEMD2, ITGA6, FLT1, COL13A1, LMX1B, YES1, MPZL2, HEG1, PSEN1, ARNT, MMP9, ASF1B, EZR,
TDRD9, FGFR1, GABPA, FGR, FZR1, NHLH1, CPS1, GSDME, CYLC1, GSX1, EMD, CSK, MERTK, SYNCRIP, GLMN, FOXL1, EHF, ZBTB16, SRRM4, ZC3H12A, HRAS, FECH, DICER1, PIGT, CASP6,
SULT1B1, PRTN3, CDX2, CCR7, MAP2K1, GJC1, SORT1, TFF1, SPRR2F, MMP15, GPC3, HNRNPU, MDK, DSP, HOXB5, BMPR2, CEBPB, FOXD4L1, WWTR1, EDAR, ELL3, CCM2, CTBP1, BIN1, NRG1,
DLK1, ZBTB1, KRT14, CBY1, MYOG, AGGF1, BBS7, PSMC2, MYF5, HACD1, GSX2, CREBL2, COL15A1, NOG, SFXN1, LHX5, FKBP6, RELB, EGR1, MEF2C, SOX3, CDK1, RBM47, FOXD4L5, CAMK2G,
MAPK14, MMP21, MEIG1, ARHGEF7, ITGB4, SIX3, ATP7A, PREX1, COL7A1, LDB1, FOXA2, TGFB2, ACVR1, GSTA1, GGN, SLC7A6OS, IFNB1, IRF1, JAK3, KLHL41, C1QTNF3, LATS2, SOX9, PAX3, ZAP70,
TREM2, UTP14C, MAP3K20, MMP8, TAF8, CBFA2T2, USP13, MDGA2, CHUK, IFT172, CRYGD, COL12A1, SDF4, ABCB5, FLT3, THRB, PKDCC, SOCS1, DHRS2, CABP4, TRIM10, HDAC5, GFI1, MRTFA, CHRDL2,
MYOD1, ANXA4, MESP1, GSTA2, BATF2, PGK1, SPATA9, ANKRD33, HAND1, TXNDC2, TNNI3, SCX, SPI1, ADM, ARL4A, EDARADD, MREG, DDIT4, FOXQ1, SPATA31A5, PBXIP1, ETV4, SNAI2, PLET1, SH2B2,
TNMD, ZIC1, ELK1, TP53INP2, NFIB, TBX1, TIPARP, YAP1, ILDR2, ZFAT, ALKBH5, NELL1, RBM4, NR2F2, HIP1, ZNF683, ITGB2, NODAL, IFT80, MAST2, MTPN, TIRAP, DNER, EXOC6, CLIP3,
OMP, ASF1A, XRCC4, AZI2, RELN, SPRR2B, NPHP1, TAGLN, BMX, MB, COL4A2, TMEM204, EDN3, GRHL2, TDRKH, TCF15, FN1, ATP5F1B, MGST1, FN3K, BRDT, GAS6, CLTC, WT1, NF1,
BMP6, MYO5A, CUX1, ITGB3, CBLN1, FGF20, PTH1R, CLEC1B, LIF, TCF7L2, BCL11A, B2M, EML1, PLAC8, ZSCAN2, TUSC2, ATXN2, FOXJ2, PAPPA, RIPK3, ACVR2B, CREM, LHX1, GPLD1, FOXJ3,
RORA, HES4, KLF4, MEF2D, IL10, FHL2, OSGIN1, HMG20B, IFNA4, GJA1, PITX2, TNP2, PAX6, JAK1, BRSK1, BBS9, FAM20C, STEAP4, MEA1, CDON, CATSPERG, PTPN22, MAPT, TSPY8, NTRK2,
IFNA5, TCF3, SMARCA1, TPP1, EMX2, COL6A1, SPATA25, RAB29, EEF2, MMP19, CCND1, ARID5A, NFATC4, OSTM1, TNFRSF11A, BDNF, NFATC1, PSEN2, DCAF1, CHD2, PRAME, CDKN2B, POU3F1, STK4, PIWIL4,
GGNBP2, ADAM18, PIH1D1, LTBR, MICAL2, HSD17B4, CDH15, BRSK2, PML, ID4, HOXC8, CACNA1A, DLL1, SHB, HOXB4, ADAM17, COL8A1, GLIS2, TEC, NUPR1, LRRC8A, HMX2, HIPK1, WNT10A, FOXI2,
FEV, IL12B, IRF4, SEMA4C, GNA12, NCOR1, RYK, CTSB, HNRNPC, MAF, KDM6A, PAX2, NLGN3, NGRN, VCAN, OTP, WNT7A, RPS6, ZNF689, TGFBR1, RITA1, RRBP1, ETV3, RIPOR2, UNCX,
PDE1B, NRAS, TNFSF9, NFE2L1, STAT3, ASCL1, FABP4, ZNF3, PCNA, LATS1, CDK5RAP2, DAZ1, TFRC, AACS, ALAS2, METRNL, MORC1, CD3D, LMX1A, BCCIP, MT1G, TMEM119, NDRG3, RC3H2, CRIPTO,
ETV7, PTK6, COL2A1, PRKDC, BTK, DTX1, FAT4, ACVR1C, WNT10B, MAFB, TMEM143, FIGNL1, FOXD4, TBCB, USH2A, FGF2, PLCG2, NHS, CATSPERZ, HDAC9, ITK, MUSK, RASA1, RFX6, DCHS1,
PRDM1, HTR2B, DLX6, SMARCD3, GDF10, WNT3, PTPN6, PRLH, NF2, MPIG6B, WNT1, KLF2, TP63, SPATA16, BARX2, ZNF521, SPATA31C1, AKT2, CRHR1, BBS4, FOXK2, ZNF516, STYK1, PTPRU, HLF,
HOPX, TRPS1, WNT9A, SLC9A1, LRRC8C, SIX4, AGR2, ELF3, ITGA2, PRDX3, PTPRZ1, IL18R1, THOC5, TYMP, HYAL2, CD4, HES1, THRA, KRT16, GNPTAB, ETV6, WNT2B, BDH2, NAB2, NEUROD6,
GTPBP4, ITM2C, CITED2, TXNRD3, ELF4, GRIN2A, BCAP29, FSTL3, SPATA31A6, GAP43, PSMD11, PTK2, RPS3A, PAX1, PPARGC1A, POPDC1, HEATR9, ALDOC, RLIG1, EDF1, RPS14, WNT5B, GADD45G, GPX1, HELT,
HDAC2, SP1, TP53, CSF2, DNAI4, ITGA11, SEMA5B, HIVEP3, SYNE4, TCTN1, FCRLA, TCF7, SFRP4, CD24, FOXA3, TNFSF8, TWSG1, NNAT, MEGF10, CYP17A1, IFNA10, SPOCK1, JAGN1, GNA13, SIM2,
CSTA, FLVCR1, HOXA13, HOXA1, RBM38, ATP2B2, FGF9, INHA, TLL2, ZNF750, STAT5B, NDRG2, TNFAIP2, APOLD1, POU2F2, FLI1, SLFN5, IFNA16, PTPRD, CMTM7, ANXA7, SOX6, ALYREF, DCSTAMP, CITED1,
ANGPTL8, PROM1, NR1D1, CASP9, PAX4, ZC4H2, PDLIM7, ITFG2, ROR2, RSPO2, KRT19, ACVRL1, RETN, PHOX2A, SRSF4, NAPA, CLN8, RBM45, CBFB, PYGO1, PLEKHA1, FGF6, RARRES2, CD8A, TSSK4,
ADRB2, BCL6, ANGPTL6, KLHL40, LYL1, MET, UPK2, MSX2, MSH2, FA2H, AGTPBP1, SIX2, VSIR, TBXT, ARID5B, BMP7, NFAM1, EGFL7, ALDH6A1, AMER1, TCF7L1, KRT3, SOX17, DYNC2H1, KIT,
EPHA2, NR2E1, SPDEF, IFNA14, FADD, OSR1, CHRDL1, BYSL, NUDT7, ZNF268, SPRR2G, DYRK3, VSX1, SHOX2, VCAM1, TCAF2, PIK3R1, A2M, PARP1, PLCL2, TGM3, GIMAP1, LGALS1, PAFAH1B1, SPATA24,
OSTN, ULK1, VEGFD, TSPAN2, WNT5A, LORICRIN, FGF23, DNAJC13, TRPC4, MSGN1, LIG4, TGFB1, SLC25A38, CLIC4, IFNW1, ZBTB7A, BNIP2, DHCR7, GDPD5, MKX, CCDC47, TET1, ABL1, S100B, HMGCR,
LGALS8, SPRR3, SRMS, CASP8, MLF1, TDRD7, AVPR1A, FLNB, ERBB4, PSD4, SRD5A1, SH2D2A, CNN3, NTN3, HPRT1, PIK3CD, ID3, LRG1, ANKRD2, MGP, MKKS, GATA6, TEX19, ARHGAP22, SOCS7,
CSF1, KAT8, PRM2, VAX1, PAPPA2, ARL11, GPR183, PSAP, BTG2, GATA3, BCL9L, IFI16, AMELX, KRT6A, CAV3, SMYD1, E2F4, SP7, JARID2, RARB, SPAG9, RASGRP4, FOXL2, MAPK11, TMEM176B,
KLF1, RAMP2, NUMA1, WARS2, SRY, AKR1C2, IGSF10, EMX1, MMP2, ANLN, SFRP5, TCEA1, IGF1, MYOC, GPM6B, SCUBE1, ECSCR, DAPK3, PIWIL3, SNX10, ATF2, CD86, CLEC5A, FOXD4L3, DCLRE1C,
GAB2, JMJD6, BSCL2, ZNF385A, FBXO9, INHBA, PSMB8, THPO, SMARCA4, BMPER, VIM, ITGB1, RXRG, MDGA1, MGMT, GRID2, BOLL, BRAF, RAB27A, FNIP1, FYN, BCL2, HUWE1, CYP24A1, DAZ4,
NFKB2, DLG5, RXRB, HEYL, EREG, CDKN1C, TRIM32, TRIM54, WNT4, IL2, GBX1, MYH9, JAM3, OVOL2, HAS2, ISL1, LYN, FER, SATB1, SOAT1, EGFL6, HOXB3, SRD5A2, ZNF423, LBX1,
TMF1, BAX, PDX1, HTATIP2, ENG, CR2, ITGB1BP1, AXL, SOAT2, SEMA6B, IL1RAPL1, XRCC5, GPC2, SMAD5, ZHX1, RSAD2, THSD7A, RUNX2, CD40LG, SAV1, SND1, CHRD, SSPOP, TUBD1, MYLK2,
SGPL1, CTBP2, MDFI, GPC1, AMOT, KLF15, ID2, YIPF3, CES1, SOX21, SEMA3D, ITGA3, EID1, SEMA7A, KMT2E, PIP5K1A, CTNNB1, SYNE1, TESC, SNAI1, WDR77, BASP1, NME1, MAP2K6, ECE2,
NOC3L, LEF1, AIMP2, MFAP2, SMAD6, FOXP4, CATSPER1, H1-6, JAK2, ADIRF, IL31RA, PPARG, INHBB, WNT16, SPMIP6, BCL11B, WNT8B, CASP3, PIR, LILRB1, THSD1, INA, OCSTAMP, ERH, STAT5A,
ROM1, CDSN, HLX, OLIG2, GLI2, MIXL1, CEBPG, NOX4, NTF4, FZD2, RFX3, WDR62, SPATA2, FFAR2, ACADVL, SOX10, UFL1, PHLDA1, FZD8, CCL3, CIAO3, BARHL2, NLGN4X, ITGA4, CBX2,
VEGFA, TNK1, HIF1A, FRK, NEO1, EBF2, SMOC1, FOXH1, NOTCH4, SLC9C1, ROS1, ALOXE3, TLL1, IBSP, TST, PTPRJ, CTNNA2, ADAM9, SPATA31D3, NR2C2, BMP1, ANGPTL4, PLEK, ITGAM, TPM4,
UNC45B, TGM1, CEP120, SHC4, FOXS1, RSL1D1, BNIP3, IFNA7, CAND1, CCHCR1, NTRK1, NME8, GDF5, NRBP2, AAMP, ETV5, TTC8, SRPK2, CADM1, ISL2, POU1F1, PRDM16, IFNA8, VPS52, SF1,
CCIN, BMP4, ZMIZ1, SFRP1, RBPJ, COL1A1, PTPN2, AXIN2, HOXD1, RCOR1, CCL19, TNC, CYP1A1, MMP24, ELF5, DNASE2, LCK, MAPK12, WNT9B, ADA, PGF, PRDM12, STON2, IFNA17, FGF10,
RRAS2, RUNX3, ANXA13, ATP5IF1, SPATA31A7, GCM1, IGF2, NDRG4, LRRC17, EIF2B5, ERBB3, ASZ1, TGFBR2, SAMD9L, BLK, RASGRP1, WIPF3, RORC, VTN, CCNO, SPIC, ADCYAP1R1, ANGPT1, YY1, SMURF1,
TCP11, SOX18, PLAGL1, PSD3, TYRO3, FOXO1, NFIX, CDKN2C, TRAPPC9, ZNF784, RGS2, FBXO40, FZD7, DNAJA3, DLX5, KCNAB2, HEMGN, TACC1, ADGRF5, UCP1, OVOL1, COL11A1, HNF1B, HNRNPH3, CD28,
ROBO4, FBXW7, MAFF, ZNF541, LAMA3, PPP4R2, IL17C, MRC2, FARP2, ETV3L, E2F8, BBS2, CSF3, ITGA7, GADD45B, GLO1, FOXE3, TOP2A, ITGA5, GMCL1, NKAP, CDK5, SLC7A11, E2F7, ACSBG2,
SOX4, PSD2, IL25, PDGFRA, GATA4, MBNL1, NUMB, PTHLH, CYTL1, FGFR3, GCM2, MAL, HINFP, SOX11, EID2, NLRP14, HERC4, VIL1, ANPEP, NEUROG3, NKX6-1, ADNP2, AMBRA1, IL11, CIB1,
PAXIP1, PEX11A, FOXN4, BGLAP, MAEL, EDA, WNT7B, RHBDD1, TESMIN, UNC5D, ERO1A, KRAS, SPRR1A, BCL9, MITF, TAL1, GJB5, TSNAXIP1, NKX6-3, ZNF431, SLC2A4, SMAD4, TYRP1, TBX3, CLCF1,
GAK, ZHX3, KIF17, CTNNA1, FGF8, RBMX, ERCC2, LAMA1, ANKRD1, HPS1, RPS15, HOXA7, GSTK1, FST, ONECUT2, DOCK7, EYA1, MYT1, ELK3, PAX5, MYRF, PRM1, NKX2-3, SOX5, LAMB3,
ABL2, QKI, TSPY2, SLC22A16, ODF4, NIPBL, BAG6, FOXE1, FXR1, SPATA19, SIX1, CREB5, DAZ3, CACYBP, IFNK, TACC3, POU4F2, HDAC1, FOXA1, DACT2, RRS1, BTG4, TWIST2, WNT11, IFT20,
CCDC85B, CD79A, TIE1, SPRR1B, SOX15, SNRNP200, CDK6, CEBPA, SPATA31C2, FOXC2, SLCO4C1, FLT3LG, GTF3C5, CIT, WDR7, ARMC6, APOE, TGFBR3, RHOH, POU3F2, CLN5, TCF21, B9D1, USH1C, NLE1,
NBEAL2, EDNRB, FZD4, ATP11C, HIPK2, MYF6, STK3, PTK7, RNF151, MRAP, TXK, SRA1, ATF3, TOLLIP, HSPG2, TET2, PEG10, CLPTM1, COQ7, CAT, COL19A1, UPK3A, JAG1, ZFPM2, HMGA2,
MALT1, DAPL1, ERBB2, CDH1, FOXB1, PTPRC, SETSIP, GDF7, UNC45A, EID2B, SMO, DAZAP1, RXRA, MYBBP1A, ACIN1, SMARCB1, ZBTB7B, ELF2, IARS1, JUNB, AGT, HCK, FBL, PROX1, KDM6B,
M1AP, RC3H1, TEAD2, CBR1, GPNMB, PTK2B, JUN, FOXD4L4, AFG2A, DOCK1, TSG101, SPINK5, HOXA5, LAMB1, GATA5, TRAF6, HSBP1, CSRP2, PATZ1, SPATA6, DHX9, SP3, DHRS9, MYT1L, FOXM1,
PHB1, AGPAT5, GLRX2, SOD2, ANXA1, SLC2A14, CHAC1
